PMC10243915-uxad037 Suppl Supplementary Table s1a.pdf-499-SPDEF SPDEF
Homo sapiens, Enrichr library Rummagene transcription factors

Study: PMC10243915
Set type: gene sets mined from supplementary tables of open-access papers
Resource: https://rummagene.com/

Genes (24):
AHSG ANK1 CCDC85A FGF21 GPR18 HMGA2 HMGCS1 KIF20B KIFC3 KMT2C MAPK9 PAN2 PIAS2 PPP1R1B RGSL1 SH3BP5 SIRT6 SLC19A3 SLC32A1 TMEM97 VPREB3 VWA8 ZBTB32 ZNF709
